embryonic placenta development
Homo sapiens, Harmonizome dataset GO Biological Process Annotations

The embryonically driven process whose specific outcome is the progression of the placenta over time, from its formation to the mature structure. The placenta is an organ of metabolic interchange between fetus and mother, partly of embryonic origin and partly of maternal origin. (Gene Ontology, GO_0001892)

Link: http://amigo.geneontology.org/amigo/term/GO:0001892
Set type: biological process
Association: gene-biological process associations from curated gene annotations
Measurement: association by literature curation

Genes (22):
- SP1 (Sp1 transcription factor)
- NODAL (nodal growth differentiation factor)
- EPAS1 (endothelial PAS domain protein 1)
- BPTF (bromodomain PHD finger transcription factor)
- SP3 (Sp3 transcription factor)
- CSF2 (colony stimulating factor 2)
- TFEB (transcription factor EB)
- PDGFB (platelet derived growth factor subunit B)
- ARNT (aryl hydrocarbon receptor nuclear translocator)
- CEBPB (CCAAT enhancer binding protein beta)
- EGFR (epidermal growth factor receptor)
- SLC8A1 (solute carrier family 8 member A1)
- TTPA (alpha tocopherol transfer protein)
- FOXD3 (forkhead box D3)
- MED1 (mediator complex subunit 1)
- HIF1A (hypoxia inducible factor 1 subunit alpha)
- HSF1 (heat shock transcription factor 1)
- PKD1 (polycystin 1, transient receptor potential channel interacting)
- ESRRB (estrogen related receptor beta)
- PKD2 (polycystin 2, transient receptor potential cation channel)
- GATA2 (GATA binding protein 2)
- CEBPA (CCAAT enhancer binding protein alpha)
